Organism: Homo sapiens
Source: Enrichr library PFOCR Pathways 2023
Set type: genes read from a pathway figure of a published paper
Resource: https://pfocr.wikipathways.org/

Genes (9):
- B3GALT1 (beta-1,3-galactosyltransferase 1)
- B4GALNT1 (beta-1,4-N-acetyl-galactosaminyltransferase 1)
- B4GALT5 (beta-1,4-galactosyltransferase 5)
- GM2A (ganglioside GM2 activator)
- HEXA (hexosaminidase subunit alpha)
- HEXB (hexosaminidase subunit beta)
- ST3GAL2 (ST3 beta-galactoside alpha-2,3-sialyltransferase 2)
- ST3GAL5 (ST3 beta-galactoside alpha-2,3-sialyltransferase 5)
- UGCG (UDP-glucose ceramide glucosyltransferase)

Gene list: PMC6527835 F1
Study: PMC6527835
